PMC5497057-ncomms15921-s2.xlsx-AA PCa Vs AA NP-Unnamed 2 TEAD1
Homo sapiens, Enrichr library Rummagene transcription factors

Study: PMC5497057
Set type: gene sets mined from supplementary tables of open-access papers
Resource: https://rummagene.com/

Genes (1698):
ABCA5, ABCA8, ABCB11, ABCB4, ABCC4, ABCC5, ABCD1, ABCF1, ABHD17B, ACAN, ACBD5, ACD, ACO1, ACRV1, ACSL4, ACSL5, ACSM3, ACTG2, ACTRT3, ACVR2B, ACYP1, ADAM12, ADAM17, ADAM29, ADAM30,
ADAMTS14, ADAMTS4, ADAMTSL4, ADCY7, ADGRB2, ADGRB3, ADGRE2, ADGRE5, ADGRL1, ADO, ADRB2, ADSL, AFF1, AFF2, AGBL1, AGT, AGTPBP1, AHI1, AHR, AIM2, AK8, AKAP1, AKAP9, ALDH1A3, ALG6,
ALG8, ALG9, ALKBH4, ALKBH5, ALOX5, ALPK1, AMACR, AMBP, AMER1, ANAPC5, ANGPT4, ANK3, ANKLE1, ANKRD11, ANKRD13A, ANKRD44, ANO1, ANXA2R, AP3D1, AP5M1, APBA1, APBB1IP, APOA4, APOBEC3B, APOBEC3D,
APOBEC3F, APOBEC3G, APOBEC3H, APOBEC4, APOL1, APOL2, APOL3, APOL4, APOLD1, AR, ARAP2, ARAP3, ARB2A, ARF1, ARHGAP24, ARHGAP27, ARHGAP32, ARHGAP35, ARHGAP9, ARHGEF11, ARHGEF12, ARHGEF40, ARHGEF6, ARL3, ARMC2,
ARMCX3, ARNT, ARNT2, ARRDC3, ASAH2, ASB1, ASB14, ASB17, ASB18, ASIC2, ASTE1, ATF7IP, ATG10, ATG4A, ATM, ATP13A2, ATP1A1, ATP5F1B, ATP5MC3, ATP6V1C1, ATP6V1D, ATP6V1G3, ATP8A1, ATP8B3, ATP9B,
ATPAF2, ATRN, AUH, AVPR2, AXIN2, AXL, AZIN1, B3GALNT1, B3GALT6, B4GALT2, BACE2, BAG5, BAX, BAZ1A, BAZ1B, BBS4, BBS9, BCAN, BCAR3, BCCIP, BCL10, BCL6, BICRA, BIRC3, BIRC8,
BLMH, BLOC1S6, BMAL2, BMP2K, BNIP3L, BOK, BORA, BPIFB2, BPIFC, BPNT2, BPTF, BRD4, BRWD3, BTAF1, BTN2A1, BTN2A2, BTN2A3P, BUB1, C1GALT1C1, C1R, C2CD3, C4A, C4B, C4B_2, C8orf44-SGK3,
CA5B, CAAP1, CABIN1, CABLES1, CABP7, CACNA1A, CACNA1H, CACNA2D1, CADPS, CADPS2, CALCRL, CALN1, CAMK1G, CAMK2N1, CAMSAP1, CAPN12, CAPN13, CAPN6, CAPS2, CARD6, CARF, CARMIL3, CASK, CASP1, CASP3,
CAVIN2, CBARP, CC2D1A, CCDC110, CCDC120, CCDC150, CCDC68, CCDC7, CCDC91, CCND2, CCNG2, CCNO, CCP110, CCSER2, CCT6B, CD226, CD24, CD44, CD47, CD53, CD68, CD69, CD83, CD8A, CDA,
CDC123, CDC23, CDC37, CDC7, CDCA5, CDH16, CDH22, CDH23, CDH4, CDK13, CDKAL1, CDKN1B, CDSN, CEACAM1, CEACAM5, CEACAM6, CEACAM7, CECR2, CEL, CEMIP2, CENPH, CENPI, CEP104, CEP290, CEP350,
CEP57L1, CES4A, CFAP107, CFAP161, CFAP20, CFAP47, CFAP97, CFB, CFH, CGGBP1, CHAF1B, CHD9, CHGA, CHI3L1, CHODL, CHRNE, CHST13, CHST9, CIAO2A, CIDEC, CIITA, CIPC, CISD2, CITED2, CITED4,
CKAP2, CKMT2, CLDN10, CLDN8, CLDND1, CLEC10A, CLEC2D, CLEC7A, CLN5, CLPB, CLPSL2, CLVS1, CLYBL, CMAS, CMKLR1, CMTM4, CNOT7, CNPY2, CNTLN, CNTN1, CNTRL, COA7, COBL, COL24A1, COL4A3,
COMMD2, CORO2A, CORO6, COX6B1, CPD, CPM, CPNE6, CPNE8, CPVL, CRB1, CREBBP, CRIM1, CRISP2, CRK, CRY1, CRYGS, CS, CSMD3, CSNK2B, CSTF3, CTAGE1, CTAGE15, CTAGE4, CTAGE6, CTAGE8,
CTAGE9, CTBS, CTNNAL1, CTPS2, CTSS, CTTNBP2, CUBN, CUL3, CUL4B, CUX1, CWF19L1, CXCL10, CXCR4, CXXC5, CYP19A1, CYP20A1, CYP27B1, CYP2E1, CYP2J2, CYP2R1, CYP4F3, CYRIB, DAB1, DAB2IP, DACH1,
DAPK2, DAPP1, DARS2, DBI, DBNDD1, DBNL, DBT, DCAF17, DCBLD2, DCP1A, DDC, DDX1, DDX21, DDX52, DDX59, DEF6, DENND1C, DENND2C, DENND2D, DENND4A, DENND5B, DEPDC1B, DHRS1, DHX35, DHX40,
DIAPH1, DIS3, DLG2, DLG3, DLK1, DLX2, DMXL2, DNAH10, DNAH5, DNAH6, DNAH8, DNAI4, DNAJB11, DNAJB14, DNAJB6, DNAJB9, DNAJC11, DNAJC16, DNAJC22, DNAJC30, DNAJC9, DNM1, DNMT3L, DOC2B, DOCK4,
DOCK7, DOLK, DPF2, DSC1, DTNBP1, DUSP10, DUT, DYDC2, DYM, DYNC1LI1, DYNC1LI2, DYNC2I1, DZIP1, E2F2, EBPL, ECE2, EDEM3, EED, EGR2, EIF2AK3, EIF3B, EIF3J, EIF4A2, EIF4G2, EIF5B,
ELANE, ELAPOR2, ELF4, ELMOD3, ELOVL5, ELP5, EMC6, EMP1, EN2, ENDOD1, ENPP2, ENTPD4, EP300, EPB41, EPB41L3, EPB41L4B, EPCAM, EPHB1, EPHX2, EPM2A, EPRS1, ERAS, ERCC4, ERI1, ERICH3,
ERMAP, ERO1A, ESAM, ESCO1, ETFDH, ETNK1, ETV6, EXOC3, EXOSC2, EXOSC4, EXT2, EYA2, FA2H, FAM117B, FAM120A, FAM120C, FAM131A, FAM168B, FAM193A, FAM20A, FAM222B, FAM3B, FAM53C, FAN1, FANCF,
FAP, FAT1, FBF1, FBP1, FBRSL1, FBXL18, FBXL22, FBXL8, FBXO22, FBXO4, FBXW12, FCHO1, FCHO2, FCRLB, FERMT3, FGD4, FGD6, FGF3, FGFBP1, FGFR1OP2, FGL2, FHOD1, FIBIN, FICD, FKTN,
FLI1, FLT1, FMNL2, FMO1, FNBP1, FNDC5, FOXA3, FOXC2, FOXF1, FOXN2, FOXP3, FPGT-TNNI3K, FPR1, FPR2, FPR3, FRYL, FRZB, FSCN2, FSCN3, FSIP2, FUT9, FZD5, GABARAPL2, GABBR1, GABRB1,
GADD45G, GALNT3, GALR2, GANC, GAPVD1, GAR1, GARIN5B, GATA2, GBF1, GBP4, GBP5, GBP7, GCC2, GDF10, GDF11, GDF7, GDPD4, GEM, GET1, GGA3, GGN, GGNBP2, GGT6, GHDC, GHRH,
GIMAP4, GIMAP5, GIP, GJB4, GLCE, GLUD1, GLUD2, GM2A, GMDS, GMEB1, GMFB, GNL3L, GNPTAB, GNPTG, GNS, GOLGA1, GOLGA2, GOLGB1, GOLIM4, GPD1, GPD1L, GPHN, GPIHBP1, GPN3, GPR132,
GPR156, GPR160, GPR179, GPR34, GPR37, GPR65, GPRC5B, GPX6, GRB14, GRIN2D, GRIN3A, GRK3, GRM1, GRTP1, GSDMD, GSPT1, GTF2E2, GTF2F2, GTF2H3, GTF3A, GTF3C3, GTF3C4, GTPBP4, GTSF1L, GUCD1,
GUCY1A1, GUCY1B1, GUCY2F, GZMB, GZMH, H1-2, HACE1, HAUS2, HCAR1, HCAR2, HCAR3, HCLS1, HDAC1, HEATR1, HEATR3, HEATR6, HEBP2, HECTD2, HEPH, HERC1, HERC6, HEYL, HHLA1, HIF1A, HIF3A,
HINT2, HIP1, HLA-DMA, HMCN1, HMG20A, HMGN3, HMGN5, HMGXB4, HNRNPA1, HNRNPA1L2, HNRNPA1L3, HNRNPLL, HOXA3, HOXC6, HOXD1, HPCAL1, HPN, HPSE2, HS3ST2, HS3ST3B1, HSCB, HSD11B2, HSD17B11, HSD17B13, HSF2,
HSPA12A, HSPA13, HSPA14, HSPA4, HSPH1, IARS1, ICA1, IDO1, IER2, IFI30, IFNA1, IFNA10, IFNA13, IFNA14, IFNA16, IFNA17, IFNA2, IFNA21, IFNA4, IFNA5, IFNA6, IFNA7, IFNA8, IFNAR1, IFRD2,
IFT172, IFT27, IFT88, IGDCC4, IGF2R, IGFBP5, IGLL1, IGLL5, IGSF11, IHO1, IKBKB, IL10RA, IL16, IL17RA, IL18, IL18BP, IL1RAP, IL22RA1, IL22RA2, IMPA2, IMPDH2, INCA1, INF2, INO80, INPP5J,
INTS10, INTS14, IQCB1, IQCC, IQCH, IQGAP1, IRAK3, IRAK4, IREB2, ISOC1, ISYNA1, ITFG1, ITGA10, ITGAM, ITGAV, ITGBL1, ITIH1, ITLN1, ITLN2, ITM2B, ITPRID2, JADE2, JAG1, JKAMP, JMY,
JPH4, KANK4, KANSL2, KASH5, KAT6A, KBTBD8, KCNC1, KCNQ3, KCNV2, KCTD12, KCTD8, KDF1, KDM1A, KDM6A, KHDC1, KHDC1L, KHDRBS1, KHDRBS2, KICS2, KIF1A, KIF20B, KIF21A, KIF23, KIF24, KIF7,
KLF11, KLF15, KLF4, KLHDC9, KLHL2, KLHL4, KLK7, KLKB1, KPNA4, KRABD5, KRAS, KRT39, KRT80, KRTAP10-1, KRTAP10-10, KRTAP10-11, KRTAP10-12, KRTAP10-2, KRTAP10-3, KRTAP10-4, KRTAP10-5, KRTAP10-6, KRTAP10-8, KRTAP10-9, KRTAP13-2,
KRTAP13-4, KY, L3MBTL3, LACTB, LAD1, LAMA1, LAMA3, LANCL3, LARP1B, LARP4, LATS1, LCA5, LCOR, LCP1, LCT, LDHC, LDLRAP1, LEO1, LETM2, LGALS4, LHFPL2, LIG3, LILRA5, LIMS2, LNPEP,
LONP2, LONRF1, LPAR6, LRAT, LRATD2, LRFN4, LRIF1, LRRC1, LRRC19, LRRC24, LRRC31, LRRC4C, LRRC52, LRRC8C, LRTOMT, LSG1, LSM10, LTBP2, LTBP3, LY75, LY75-CD302, LYAR, LYN, LZTR1, MACF1,
MACROH2A1, MAFK, MAGEA10, MAGEA11, MAGEA3, MAGEA4, MAGEA6, MAGEA8, MAGEA9, MAGEA9B, MAGT1, MAL2, MALT1, MAN1A2, MAP10, MAP2K5, MAP3K4, MAP4, MAP7D2, MAPK10, MAPRE3, MARCHF5, MARCKS, MARCO, MARF1,
MARK3, MARVELD3, MBD6, MBOAT7, MCC, MCM2, MCM4, MCM9, MCTP2, MCTS1, MCUR1, MDGA1, MDH1, MDN1, MEAF6, MED13L, MED19, MEGF10, METTL4, METTL6, MFAP1, MFAP2, MFNG, MFSD1, MFSD11,
MIA2, MICAL2, MICU1, MICU3, MIGA1, MIOS, MIPOL1, MIS18BP1, MKKS, MKRN3, MLIP, MLX, MLXIPL, MMP10, MMP3, MMP7, MMRN1, MNDA, MOCS1, MOS, MPP2, MRC2, MRPL45, MRPL48, MRS2,
MSANTD2, MTCH1, MTF2, MTHFD1, MTIF2, MTOR, MUS81, MYO18B, MYO1E, MYO3B, MYO5B, MYO9A, MYO9B, MYORG, MYRFL, NAA16, NAB2, NABP1, NADK2, NARF, NARS2, NAV3, NBEAL1, NCALD, NCAPD2,
NCAPD3, NCCRP1, NCKAP1, NCKAP1L, NCKIPSD, NCOA2, NCOA3, NCOA7, NCOR1, NCOR2, NDC80, NDST1, NDUFA3, NDUFB1, NECTIN1, NECTIN4, NEDD4, NEK7, NEURL4, NFE2L2, NFIA, NFKB1, NGDN, NGF, NGFR,
NIBAN3, NIN, NINJ2, NIPAL2, NIPBL, NKG7, NKX2-8, NLRP14, NLRP3, NLRP5, NME8, NMRK1, NMT1, NMT2, NOL4L, NOL8, NOL9, NOP14, NOS2, NPC1L1, NPR2, NR1I2, NR2E3, NR6A1, NRG1,
NRG4, NRM, NSMCE3, NUBPL, NUDT22, NUFIP2, NUP62, NUP98, NXF1, ODR4, OFD1, OGFRL1, OIT3, OPA1, OPHN1, OR10S1, OR11H4, OR1N2, OR2B6, OR2K2, OR2T12, OR2T33, OR2T8, OR4A5, OR4A8,
OR52N5, OR6C2, OR6C3, OR6K6, OR7A2P, OR9Q2, ORAI1, ORC1, ORC3, OSBPL1A, OSBPL3, OSBPL8, OTOGL, P2RX1, P2RX6, P2RY4, PABIR2, PABPC5, PACRGL, PAIP2, PAK1IP1, PALB2, PAN2, PAQR3, PARP4,
PARPBP, PARVA, PAX8, PBRM1, PCDH17, PCDHB10, PCDHB15, PCDHB16, PCDHB2, PCDHB9, PCDHGC3, PCF11, PCGF1, PCLO, PCSK9, PCTP, PDCD10, PDCD7, PDE3A, PDE3B, PDE4B, PDE7A, PDHA1, PDIA5, PDK1,
PDLIM2, PDLIM5, PDPR, PDS5A, PDXK, PECAM1, PENK, PER3, PERP, PEX1, PEX26, PEX5, PFN2, PGAP1, PGC, PGF, PGGT1B, PHF14, PHF20, PHF20L1, PHIP, PHKB, PI4KA, PIAS2, PIGG,
PIGW, PIH1D2, PIK3AP1, PIK3C2G, PIK3CA, PIK3CB, PIK3R1, PIK3R5, PIKFYVE, PITX1, PITX2, PKD2, PKM, PKMYT1, PKN2, PKP4, PLA2G3, PLA2G4D, PLA2G6, PLAAT1, PLCB1, PLCB4, PLCG1, PLCG2, PLEKHA6,
PLEKHH3, PLEKHS1, PLK3, PLOD1, PLRG1, PLXNC1, PMEPA1, PMM2, PMS1, PNPLA3, PNPLA5, POLA1, POLA2, POLDIP3, POLQ, POLR1C, POLR2B, POLR3D, POLR3K, POP1, POU3F2, PPARGC1B, PPFIBP1, PPIF, PPM1A,
PPM1F, PPM1J, PPME1, PPP1CB, PPP1R13B, PPP1R15B, PPP1R16A, PPP1R36, PPP2R3C, PPP4R3A, PPP4R4, PPT1, PPTC7, PQBP1, PRCP, PRDX4, PREPL, PREX1, PRF1, PRICKLE3, PRIM1, PRKCA, PRKDC, PRLR, PRMT2,
PROK2, PRPF3, PRPF40A, PRR5, PRR5L, PRSS22, PRSS50, PRX, PSG1, PSG3, PSG4, PSG6, PSG7, PSG8, PSG9, PSMA1, PSMC5, PSMD14, PSMD5, PSMD7, PSME1, PSME3IP1, PSME4, PSORS1C2, PSTPIP2,
PTBP3, PTPN1, PTPN13, PTPN4, PTPRC, PTPRD, PTPRE, PTPRK, PTPRT, PUS1, PUSL1, PWP2, PXDC1, PYHIN1, QRSL1, QSOX2, QTRT2, RAB11FIP1, RAB18, RAB20, RAB24, RAB3B, RAB7A, RAB8A, RABGAP1L,
RAC2, RAD1, RAD23B, RAE1, RAMP2, RAP1GAP, RAPGEF4, RARRES1, RARS1, RARS2, RASA2, RASEF, RASGRF1, RASSF6, RBBP5, RBL1, RBL2, RBM12B, RBM22, RBM38, RBM41, RBM45, RBM47, RBM6, RBMS1,
RC3H2, RECQL4, RECQL5, REL, RELT, REPS2, RFC5, RFX8, RFXAP, RGS1, RGS22, RHOA, RHOD, RIBC1, RIN1, RIN3, RINT1, RIOX1, RIOX2, RIPPLY3, RMDN2, RMI1, RNASE6, RNASEL, RNF10,
RNF139, RNF167, RNF170, RNF19A, ROBO1, ROS1, RPS6, RPS6KA3, RPS6KA4, RPS6KA5, RPS6KC1, RRP8, RSKR, RSPH6A, RTL6, RUFY2, RUFY3, RUNDC3B, S100A11, SACK1F, SAFB, SAFB2, SAMHD1, SAMTOR, SCAF11,
SCAP, SCARF2, SCG3, SCML2, SCRG1, SCUBE1, SCUBE3, SDHAF4, SEC22A, SEC23B, SEC61A1, SEC63, SECISBP2L, SEL1L, SEL1L3, SELENOP, SEMA3D, SEMA5B, SEPTIN11, SERGEF, SERINC5, SERPINA1, SERPINA3, SERPINA6, SERPINA9,
SERPINB13, SERTAD3, SESN1, SESN3, SETD7, SETX, SF1, SFMBT1, SFPQ, SFRP4, SFRP5, SFT2D3, SFXN1, SGK3, SGPL1, SH3BP2, SH3RF1, SH3YL1, SHTN1, SIK2, SIM1, SIM2, SIRT5, SLAMF6, SLAMF7,
SLC10A2, SLC11A1, SLC12A2, SLC12A6, SLC15A1, SLC16A1, SLC16A2, SLC17A5, SLC19A3, SLC20A1, SLC22A15, SLC22A7, SLC24A1, SLC25A19, SLC25A3, SLC25A34, SLC26A2, SLC26A8, SLC27A2, SLC27A6, SLC2A14, SLC2A3, SLC30A1, SLC30A5, SLC30A7,
SLC33A1, SLC34A1, SLC34A2, SLC35D2, SLC35D4, SLC35E3, SLC37A3, SLC38A1, SLC38A2, SLC39A13, SLC43A1, SLC49A4, SLC4A4, SLC6A15, SLC6A18, SLC6A2, SLC6A4, SLC7A1, SLC7A11, SLC7A13, SLC7A7, SLC9A7, SLC9A9, SLCO1B1, SLCO1B3,
SLCO1B7, SLCO4A1, SLF1, SLIT3, SLK, SMAD3, SMARCA1, SMARCA4, SMARCB1, SMC3, SMIM14, SMYD2, SNAP25, SND1, SNX11, SNX25, SNX29, SNX29P2, SNX5, SORL1, SOS1, SOX10, SOX21, SOX8, SP4,
SP6, SP8, SPAG7, SPART, SPATS2, SPEG, SPEN, SPG11, SPIC, SPOCK1, SPON2, SPP1, SPPL2A, SPPL3, SPSB4, SPTAN1, SPTBN2, SRA1, SRARP, SREK1IP1, SRPRB, SRRM2, SRSF2, SSH2, SSTR1,
ST6GAL1, ST8SIA1, ST8SIA3, ST8SIA4, STARD3, STARD6, STARD7, STARD8, STAT1, STAU2, STIM2, STK11IP, STK31, STN1, STPG1, STRADB, STRBP, STRN3, STX12, STXBP4, STXBP5, SUCLA2, SUCLG1, SUCO, SUDS3,
SULF1, SULT1B1, SULT1E1, SULT4A1, SUN5, SUOX, SUPT20H, SUPT5H, SUV39H2, SYCP2L, SYK, SYN3, SYNE2, SYT4, SYTL2, TAF12, TAGAP, TAOK2, TAOK3, TAP2, TAS2R4, TASL, TBC1D4, TBC1D5, TBK1,
TBKBP1, TBL3, TBX19, TBX6, TBXAS1, TCEAL8, TCF7L1, TDO2, TELO2, TENM1, TEP1, TERB1, TFAP2C, TFCP2L1, TFDP2, TFF2, TFPI, TGFA, TGFBI, TGIF1, TGM1, TGM6, THBS1, THEM6, THEMIS2,
TICRR, TIMM10, TIMM13, TIMM23, TIMM23B, TIMP4, TINAGL1, TLK1, TLN2, TLR8, TM2D2, TM9SF1, TMBIM4, TMC5, TMCO1, TMED3, TMEFF2, TMEM100, TMEM123, TMEM126B, TMEM129, TMEM176B, TMEM178A, TMEM179, TMEM182,
TMEM204, TMEM215, TMEM245, TMEM74, TMLHE, TMOD3, TMPRSS2, TMX3, TNFRSF19, TNFRSF1A, TNNI3K, TNS1, TOGARAM1, TOMM6, TOMT, TOP2B, TOR2A, TOX, TP63, TP73, TPP2, TRAF1, TRAF3, TRAF3IP3, TRAM1,
TRAPPC8, TRH, TRIM13, TRIM27, TRIM3, TRIM33, TRIM46, TRIML1, TRIML2, TRMT11, TRMT9B, TRPC3, TRPM4, TRPM7, TRRAP, TSEN2, TSHZ2, TSPYL1, TSPYL6, TTC23L, TTLL3, TUBB3, TUBGCP3, TUBGCP5, TUT7,
TWF2, TWIST1, TXNDC12, UACA, UAP1, UBA1, UBA6, UBD, UBE2A, UBE2Q2, UBE4A, UBQLN1, UBR1, UBR5, UBXN10, UBXN4, UCK2, UGGT2, UGT3A1, UGT3A2, UHMK1, UQCC1, UQCR10, URM1, UROS,
USP16, USP3, USP31, USP37, USP47, USP49, USP50, USP6NL, USP7, UTP11, UTP20, UTS2B, VAMP1, VAPA, VBP1, VLDLR, VMA12, VOPP1, VPS13A, VPS50, VRK1, VSIG1, VTN, VWA3B, VWA7,
WARS1, WDHD1, WDR11, WDR26, WDR27, WDR46, WDR49, WDR7, WDR83, WDR91, WDTC1, WEE1, WTAP, WWC2, WWP2, WWTR1, XIAP, XIRP2, XKRX, XPA, XPO5, XPO7, XRRA1, YARS1, YIPF1,
YIPF7, YWHAB, ZBBX, ZBED4, ZC3H12A, ZC3H15, ZC3H8, ZDHHC20, ZER1, ZFAND4, ZFAT, ZFP1, ZFYVE26, ZFYVE9, ZMYM2, ZNF117, ZNF121, ZNF185, ZNF267, ZNF282, ZNF324, ZNF324B, ZNF326, ZNF354B, ZNF366,
ZNF385A, ZNF398, ZNF410, ZNF445, ZNF467, ZNF483, ZNF490, ZNF575, ZNF582, ZNF595, ZNF638, ZNF691, ZNF707, ZNF708, ZNF710, ZNF716, ZNF718, ZNF726, ZNF728, ZNF732, ZNF777, ZNF90, ZSCAN29
